# ETS2 (ETS proto-oncogene 2, transcription factor)

Organism: Homo sapiens
Source: ChEA3 tissue library, brain
Content: genes co-expressed with the factor in samples of this tissue

Co-expressed genes (300):
SYNJ1, PDXK, NCAM2, C21orf140, TRPM2, AGPAT3, CH507-9B2.1, UMODL1, SAMSN1, ITSN1, APP, TRAPPC10, ERG, ABCG1, DSCR8, ADARB1, ITGB2, CBR3, VDAC2P1, KRTAP11-1, CH507-9B2.4, DYRK1A, POLR2CP1, RBM11, AF165138.7,
GAPDHP16, METTL21AP1, AF121897.4, DSTNP1, LLPHP2, PWP2, LIPI, AP000295.9, FTCD, AP000322.53, CH507-396I9.3, PFKL, SSR4P1, RPL18AP2, RPS26P5, FBXW11P1, DSCAM, EVA1C, RBPMSLP, DNMT3L, RPL12P9, TMEM97P1, SPATC1L, IFNAR1, RNGTTP1,
CH507-152C13.3, MRPL51P2, C2CD2, SLC37A1, CLDN8, RPS26P4, RIPK4, RP11-718M20.5, DSCR4, USP25, TCP10L, RPS9P1, TIMM9P2, TSPEAR, CBR1, FDX1P2, KRTAP8-1, HMGN1P2, SLC5A3, SH3BGR, ICOSLG, PCBP3, OLIG1, TEKT4P2, ZNF299P,
OLIG2, SMIM11, UBASH3A, SPATA20, AP001425.14, TPT1P1, SNPH, NLK, KCNE2, RP11-2H8.3, NGEF, KRTAP7-1, SLC6A19, KRTAP6-1, SLC6A17, PPP2R2C, HLF, MORC3, FAM163B, SIRPA, ZNF365, SYN2, SNRPGP4, DPRXP5, PRM1,
TPTE, KCNAB2, CAMK2A, KRTAP19-8, HCN2, PRM2, LYNX1, PDE2A, SLC60A1, PNMA8B, CHRM1, PCP4, CAMKK1, ICAM5, KNDC1, ADAMTS5, UNC5A, PHF24, JPH3, NCS1, SULT4A1, GABARAPL1, CHN1, DGKZ, RASGRF1,
ARHGEF4, SYNPO, KCNJ9, FBXO41, YWHAH, PPP1R16B, H2BC1, RIMS3, KCNH3, PI4KA, ATP2B2, EPHB6, RUNDC3A, JCAD, DIRAS1, TPPP, CRACDL, OGDHL, CH507-9B2.9, CLSTN1, PACSIN1, CNTNAP1, PCDHGC5, SON, KRTAP8-2P,
PITPNM3, KIF5A, AK5, SLC6A1, JADE2, SEPTIN5, SLC12A5, VSNL1, PRKAR1B, HPCAL4, RP11-45M22.4, C1orf115, SYT7, COBL, NPTXR, STX1B, SYP, DMTN, VIPR1, ATP2B3, PRNP, LRTM2, SPRYD3, RPH3A, SERPINI1,
IQSEC1, BRINP2, TESPA1, RAP1GAP2, KIAA0513, NCDN, RAB6B, DLGAP1, CEP170B, PPP3R1, TIAM1, ADORA1, SCN2B, SLC6A7, CALM3, BACH1, TUBA4A, KCNS1, DDN, CACNA1I, URB1, NEURL1, UNC13A, SYNGR1, FAIM2,
DLG4, STX1A, SNAP25, NBL1, ABR, GABRG2, DOP1B, NAPB, PSD, PRKCE, PCDH1, IQSEC2, VXN, SCAMP5, MEF2D, JPH4, OLFM1, NR3C2, CACNB1, EXTL1, SVOP, HTR5A, GRK2, RP5-1187M17.10, DLGAP3,
SLC17A7, S100B, RBFOX1, PFKP, RAB11FIP4, GRIK1, KCNC2, KCNJ4, TOLLIP, PHYHIP, TOM1L2, SNAP91, MINK1, CH507-9B2.3, THY1, GRAMD1B, DNM1, BCL2L2, RAP1GAP, BRSK1, ARF3, MGLL, KCNA2, IPCEF1, AIFM3,
CBX7, LGI3, KCNQ5, DNAJC5, FBXL16, BSN, PTK2B, RPL39P40, GABBR1, CABP1, EPB41L1, SV2B, GAS7, C1orf216, CPLX2, GABRA1, MYRIP, HPCA, ASPNAT, CAMK1D, GALNT9, RIMKLBP1, EHD3, NRN1, ITPK1,
ADAM11, EEF1A2, KCNK1, HSPA12A, HR, GIT1, ADAMTS1, CACNG3, SV2A, KCNIP3, MAP3K10, NRSN2, SLC6A6P1, ATP1A1, TMEM130, ABLIM2, PRKCG, RCAN2, ITPKA, SHISA7, KCNF1, PITPNM2, CLSTN3, RGS4, ABCG4
